Relations of Homo sapiens B3GNT7 in MSigDB transcription factor motif sets, through Pathway Commons

B3GNT7 has its expression controlled by ETS2; HMGA1.